Organism: Homo sapiens
Source: HGNC gene groups

Members (5):
- CYBRD1 (cytochrome b reductase 1)
- CYB561D1
- CYB561D2
- CYB561
- CYB561A3

Gene group: Cytochrome b561 (CYB561)
Cytochrome b561 is an integral membrane protein responsible for electron transport, binding two heme groups non-covalently. It is a family of ascorbate -dependent oxidoreductase enzymes. References: PMID:23249217, PMID:39802312.
Identifier: HGNC group 497
